Organism: Homo sapiens
Source: ChEA3, GTEx co-expression library
Content: the 300 genes whose expression follows the factor's most closely across GTEx samples

Co-expressed genes (300):
TWSG1, CALD1, MSRB3, SELENOM, MARVELD1, SYDE1, LPP, TMEM47, LMOD1, ACTN1, ADARB1, IRAG1, HECTD2, AKT3, STXBP4, KCTD10, ADH5, FERMT2, FAT4, ENAH, METTL24, RAB34, EOGT, PALLD, ATP8B2,
PABPC5, PARVA, KCNMB1, PPP1R12A, RBPMS, RAB23, ROCK1, MYL9, FAM20B, KIF7, CPED1, BMPR1A, TLN1, MYH11, CCDC102A, TGFB1I1, PRKD1, SH3BGRL, DPYSL3, DSTN, LTBP1, FLNA, PRUNE2, ALDH1B1, PDE5A,
MANBAL, S1PR3, VCL, CC2D2A, ITGB1, RTL8B, TCEAL1, PCSK7, KANK2, DNM3OS, RASL12, LRCH2, SSR4P1, NFYB, ILK, HDAC9, WWTR1, TCEAL4, SEC23A, TAGLN, SULF1, ESD, ESYT2, KLHL42, ANTXR1,
LINC01278, RRAS, MYOCD, ATL3, SPART, SMIM10, ACTA2, HDX, PKD2, CLIC4, LINC00857, HTR1B, ADGRA2, ANTXR2, SETBP1, ITGA1, RNF180, PPP1R14A, CEP89, JAM3, PCDH7, GPC4, PDZRN3, YAP1, AFAP1,
TNRC18, SETMAR, MYLK, GAS6-DT, PDGFC, CRTAP, DIXDC1, ANGPT1, SNX7, BAG2, SCMH1, TOR1AIP1, DORIP1, PCDHB10, FKBP7, PDLIM7, CORO1C, MSC-AS1, GPC6, ARSB, B3GNT9, ARSJ, GPR21, EFEMP2, SCARF2,
PARD3B, ARHGAP10, C1QTNF7, ZNF454, SORBS1, TPM2, TNS1, GLI2, ARMC9, OSTM1, PRDM11, TBX18, CSRP1, WDR1, UBE2Q2, LOXL1-AS1, GAS6, ARHGEF17, GLIS2, RSU1, RECK, MIR100HG, DIAPH2, PCDHB9, EMILIN1,
TCEAL3, CSPG4, AXL, ROR1, PPP1CB, CRTC3, KCNMA1, DACT3, COL8A2, THRB, EHD2, MRGPRF-AS1, TMSB15B, SLMAP, TMEM200B, RASSF3, PTGIS, PRSS23, ADAMTSL1, ITGBL1, DNAJC13, PRKG1, LDLRAD2, MRGPRF, EVC2,
SPEG, POGLUT3, TNFSF12, TYW3, BBS7, COL12A1, C5orf24, COL8A1, SRF, CACNA1H, NME7, SPOP, CFAP97, RAB3GAP1, ACVR1, CDH11, MPDZ, SOD3, SETD1B, MIR199A2, CHST14, TRPC1, FOXP1, UGGT2, WFDC1,
REEP3, NME4, CNN1, ITPR1, ZEB1, UNC45A, CALHM5, ARHGEF25, EVC, IFT81, PITPNB, EIF5A2, MXRA7, INHBA, TMTC1, ZFHX3, CCND2-AS1, COL6A2, MBNL1-AS1, CAVIN1, ACTA2-AS1, PCDHGA4, FILIP1L, AIDA, OPN1SW,
NAV2, ANO6, STK38L, DDR2, CZIB, TGFBR1, FBLIM1, ANGPTL1, ZNF665, MFAP2, MCAM, PPP1R12B, FBLN1, TSHZ3, CCN5, NTF3, PRDM8, ZC4H2, LZTS2, NPR2, ZNF639, PCDHB7, CAVIN3, EPHA3, SBDSP1,
RTL3, C11orf58, COL6A1, MAN2B2, COL14A1, TRPC4, MIR497HG, DDX50, SMTN, MAP7D3, KIRREL1, CPXM2, TIMP2, PCDHGB3, PXDC1, TCF12, PCNP, USP27X-DT, MINDY4, NFATC4, TBXA2R, DUBR, FBXL7, LATS2, CTF1,
FGF13-AS1, WTIP, RAP1A, GLT8D2, DHX35, ADAMTS9-AS2, FN1, CRIM1, POGLUT2, DIP2C, CCDC3, ATP10A, GOLPH3, KCNQ4, UBP1, SIX5, FAM13B, TTC28, FMOD, COMMD6, LTBP3, SPECC1L, P4HA3, PAWR, FGFR1

Transcription factor: MKX (mohawk homeobox)
